Set: Cell septum
Species: Homo sapiens
Database: Enrichr library Jensen COMPARTMENTS
Set type: proteins located in a subcellular compartment
Resource: http://compartments.jensenlab.org/

Genes (50):
MAGEA3, SIL1, HM13, COX5A, DLL1, ARPC4, CBS, ZC3HAV1, PGLYRP2, CRYZ, PMCH, TLR5, ABCG4, IL4I1, ITLN1, ACSBG1, CD59, BRK1, NMUR2, DLAT, SETD2, SEC11A, AGTPBP1, AKTIP, OPN1LW,
TBX22, CDV3, DNM2, PRPF40A, CYP4V2, PHEX, NLRC4, POLR2A, RAB1A, CFAP97, SPG7, CLPP, KCNE1, HTRA1, CYTH1, DYNLT1, PYDC1, FOLH1, DHX9, NOTCH1, MYOM2, CLASP1, TTL, FICD, C1QBP
